# abnormal myocardial fiber physiology

Organism: Mus musculus (genes given as human orthologs)
Source: Harmonizome dataset MPO Gene-Phenotype Associations
Set type: phenotype
Association: gene-phenotype associations from phenotyping studies of knockout mice
Measurement: association by various assays depending on phenotype

anomaly in the function of the terminally differentiated, non-proliferative, multinucleated muscle cells of the heart (Mammalian Phenotype Ontology, MP_0004215)

Genes (91):
- ACTC1 (actin alpha cardiac muscle 1)
- ADM (adrenomedullin)
- AIFM1 (apoptosis inducing factor mitochondria associated 1)
- AKAP12 (A-kinase anchoring protein 12)
- APLN (apelin)
- APLNR (apelin receptor)
- AQP1 (aquaporin 1 (Colton blood group))
- ASPH (aspartate beta-hydroxylase)
- ATE1 (arginyltransferase 1)
- BACH1 (BTB domain and CNC homolog 1)
- BAG3 (BAG cochaperone 3)
- BNIP3 (BCL2 interacting protein 3)
- CACNA1C (calcium voltage-gated channel subunit alpha1 C)
- CALCRL (calcitonin receptor like receptor)
- CALR (calreticulin)
- CASP3 (caspase 3)
- CASP8 (caspase 8)
- CASQ2 (calsequestrin 2)
- CHD7 (chromodomain helicase DNA binding protein 7)
- CRHR2 (corticotropin releasing hormone receptor 2)
- CXADR (CXADR cell adhesion molecule)
- DES (desmin)
- DMD (dystrophin)
- DMPK (DM1 protein kinase)
- DNM1L (dynamin 1L)
- EPO (erythropoietin)
- EPOR (erythropoietin receptor)
- ESRRG (estrogen related receptor gamma)
- FGF2 (fibroblast growth factor 2)
- GJA1 (gap junction protein alpha 1)
- GLRX3 (glutaredoxin 3)
- GNAO1 (G protein subunit alpha o1)
- HCN1 (hyperpolarization activated cyclic nucleotide gated potassium channel 1)
- HCN3 (hyperpolarization activated cyclic nucleotide gated potassium channel 3)
- HDAC2 (histone deacetylase 2)
- HMOX1 (heme oxygenase 1)
- HPRT1 (hypoxanthine phosphoribosyltransferase 1)
- IL6ST (interleukin 6 cytokine family signal transducer)
- INPP5F (inositol polyphosphate-5-phosphatase F)
- IVNS1ABP (influenza virus NS1A binding protein)
- KCNJ3 (potassium inwardly rectifying channel subfamily J member 3)
- KCNJ8 (potassium inwardly rectifying channel subfamily J member 8)
- KIFAP3 (kinesin associated protein 3)
- LEP (leptin)
- LOC102723475 (potassium voltage-gated channel subfamily E regulatory subunit 1B)
- MAOA (monoamine oxidase A)
- MAP3K1 (mitogen-activated protein kinase kinase kinase 1)
- MAPK1 (mitogen-activated protein kinase 1)
- MAPK8 (mitogen-activated protein kinase 8)
- MAPK9 (mitogen-activated protein kinase 9)
- MAPKAPK2 (MAPK activated protein kinase 2)
- MMP9 (matrix metallopeptidase 9)
- MT-CO1 (mitochondrially encoded cytochrome c oxidase I)
- MYBPC3 (myosin binding protein C3)
- MYH10 (myosin heavy chain 10)
- MYH6 (myosin heavy chain 6)
- MYL2 (myosin light chain 2)
- MYLK3 (myosin light chain kinase 3)
- NOL3 (nucleolar protein 3)
- NOS3 (nitric oxide synthase 3)
- PAX3 (paired box 3)
- PLA2G5 (phospholipase A2 group V)
- PLCE1 (phospholipase C epsilon 1)
- PLN (phospholamban)
- PNPLA2 (patatin like domain 2, triacylglycerol lipase)
- PPARA (peroxisome proliferator activated receptor alpha)
- PTPN11 (protein tyrosine phosphatase non-receptor type 11)
- RASA1 (RAS p21 protein activator 1)
- RYR2 (ryanodine receptor 2)
- SCN1A (sodium voltage-gated channel alpha subunit 1)
- SCN3B (sodium voltage-gated channel beta subunit 3)
- SCN5A (sodium voltage-gated channel alpha subunit 5)
- SIRT7 (sirtuin 7)
- SLC8A1 (solute carrier family 8 member A1)
- SOD2 (superoxide dismutase 2)
- SOS1 (SOS Ras/Rac guanine nucleotide exchange factor 1)
- SPHK1 (sphingosine kinase 1)
- SRSF10 (serine and arginine rich splicing factor 10)
- STAT1 (signal transducer and activator of transcription 1)
- TCAP (titin-cap)
- TERC (telomerase RNA component)
- TIMP4 (TIMP metallopeptidase inhibitor 4)
- TNNT2 (troponin T2, cardiac type)
- TRIM54 (tripartite motif containing 54)
- TRPM2 (transient receptor potential cation channel subfamily M member 2)
- TTN (titin)
- UBE4B (ubiquitination factor E4B)
- VDR (vitamin D receptor)
- XIRP2 (xin actin binding repeat containing 2)
- YWHAQ (tyrosine 3-monooxygenase/tryptophan 5-monooxygenase activation protein theta)
- ZFPM2 (zinc finger protein, FOG family member 2)

Link: http://www.informatics.jax.org/searches/Phat.cgi?id=MP:0004215
